Gene list: MDA-MB-415
Species: Homo sapiens
Database: Enrichr library DepMap CRISPR GeneDependency CellLines 2023
Set type: genes whose CRISPR knockout reduces the fitness of a cancer cell line
Resource: https://depmap.org/

Genes (326):
AARS2, ABI1, ACACA, ADSS2, AGAP9, AKR1B15, AKT1, AKT2, ALDH18A1, ALG10B, ALX3, AMBRA1, AMY2A, ANKHD1, AQP7, ARID5A, ATMIN, ATP5MC2, ATP5ME, ATP5PF, ATXN7L3, AURKAIP1, AVPR1A, BAZ1B, BCAR3,
BIRC6, BNIP2, BRCA2, BRK1, C1QBP, CAD, CCDC51, CCL4, CDC25B, CDC42SE1, CDK13, CHKA, CLPB, CLPX, CLUH, CNIH4, COA3, COA5, COX10, COX11, COX4I1, COX5B, COX6B1, COX6C, COXFA4,
CPT1A, CRAMP1, CSDE1, CTAGE9, CTDNEP1, CTTN, CWC25, CXADR, CXCL2, CYB5R4, CYC1, DDA1, DERL2, DHX30, DIDO1, DLD, DLG5, DLST, EARS2, EEF1A1, ELAVL1, EP300, EPC1, ESR1, EXT1,
FADD, FARS2, FASN, FCGR1A, FDX1, FERMT2, FGF19, FGFR2, FGFR4, FOXA1, FOXM1, FPGS, GATA3, GFM1, GGTLC1, GJA3, GLRX5, GRAP, GRHL2, H1-2, H2AC8, HAPLN2, HECTD1, HEXIM1, HMGB3,
HSD17B12, IDH3A, INTS4, IPPK, ISCA1, JAZF1, KCND3, KLF16, KLHDC8A, KMT2D, KMT5B, KRAS, KRT18, KRT33A, KRT8, KRTAP17-1, KRTAP4-9, KRTAP5-3, LAMTOR1, LAMTOR4, LARS2, LCE1F, LCE2C, LGALS9B, LIAS,
LIN54, LIPT1, LRRC37A3, LSM12, LTB4R, MAEA, MAP1LC3B2, MAP3K7, MARCHF5, MBNL1, MEAF6, MED10, METTL17, MIB1, MICOS10, MIMS1, MLX, MON2, MRGPRF, MRPL1, MRPL11, MRPL12, MRPL13, MRPL14, MRPL15,
MRPL16, MRPL17, MRPL18, MRPL19, MRPL23, MRPL24, MRPL28, MRPL3, MRPL46, MRPL48, MRPL50, MRPL51, MRPL54, MRPL9, MRPS18C, MRPS28, MRPS30, MRPS31, MRPS35, MRPS6, MRPS7, MRPS9, MTERF3, MTRF1L, MXRA7,
MYO1H, NAMPT, NARS2, NCKAP1, NDE1, NDUFA1, NDUFA2, NDUFA6, NDUFA8, NDUFA9, NDUFAF3, NDUFB1, NDUFB11, NDUFB2, NDUFB4, NDUFB6, NDUFB8, NDUFC1, NDUFS1, NDUFS2, NFKBIE, NIPBL, NSMCE2, NSRP1, NUP58,
NUTM2A, OR10A4, OR10C1, OR10G2, OR10H5, OR4C46, OR4K1, OR5L2, OR6C6, OR9G1, OTUB1, PARS2, PAX9, PC, PCSK9, PDCL, PDE12, PIK3CB, POGZ, PPARGC1B, PPP6R3, PPTC7, PRAMEF18, PRB2, PRORP,
PRRC2A, PTK2, PXN, QRSL1, RAB10, RAB6A, RARS2, RASA4, RBM33, RBM47, RBSN, REV3L, RFC1, RGPD4, RICTOR, RMND1, RMND5A, RNF168, RPIA, RPL13A, RPL15, RPL21, RPL23A, RPL35A, RPL36A,
RPL6, RPL7L1, RPS10, RPS2, RPSA, RPUSD4, RRAGC, RRN3, RWDD4, SAMD4B, SCNM1, SDHA, SDHB, SEBOX, SFTA2, SLC2A1, SLC39A10, SLC3A2, SLF1, SMG1, SNRPD3, SOCS3, SOWAHC, SP1, SPDEF,
SPRR1B, SRC, STARD7, STX4, STXBP3, SUMO2, SUZ12, SYNCRIP, TADA3, TAF1D, TAF5L, TAF6L, TALDO1, TBX3, TEFM, TFAP2A, TIMM8A, TKT, TMX2, TNNT2, TOX4, TROAP, TSC22D2, TSFM, TSGA10IP,
TSPYL5, TTC7A, TUFM, TWNK, UBA5, UBC, UBE2H, UFM1, UMPS, UQCC2, USF2, UXS1, VOPP1, VPS36, WARS2, WASF2, WDR26, WDR36, WDR70, YWHAZ, ZC3H7A, ZDHHC5, ZER1, ZFX, ZNF217,
ZZZ3
